Kinase: PRKACG (protein kinase cAMP-activated catalytic subunit gamma)
Species: Homo sapiens
Database: KEA3, PhosphoNetworks.rawKSI library
Content: substrates found on protein microarrays (PhosphoNetworks)

Substrates (162):
PINX1 SSX4 ZSCAN20 MAP4K5 ERCC6L EP400 RNF114 ZCCHC8 PDS5A SMAD4 MBNL3 ZYX WWP1 TERF2IP SARS1 VAMP3 ZRANB2 IRF3 TRIP10 MAGEA12 DNAJB2 NIPBL RUNX1T1 NUP133 TREX1
HLCS SHC3 UBXN1 SSX2 MDM4 STAT6 GATA3 ETS1 OLIG3 PAGE4 CSRP1 RNH1 COPS6 ZNF410 FIP1L1 SSBP3 CHGB SRSF2 CLK3 GRK5 FGR ZDHHC11 CSDE1 TOX MATR3
UPK3A CTTN RBM17 RBM46 ZC3H7A DDX39A MAPK7 AFF4 CSNK1G2 HNRNPK ZNF607 SOX10 TAF6 NACC2 MDFI RAD51 RAB18 CNOT6 MAGEB6 NOC2L BTBD1 OTUD7B PRKAR1A ARHGAP20 RABL3
EIF4A3 TRIM28 STUB1 ZSCAN18 SRF RPS6KA2 ADIPOR2 NFATC3 PER1 CSRP3 KCNIP2 TSC22D4 NRIP2 EXOSC1 PHKG2 ZNF496 SNUPN KHDC4 LIG1 FAM193B WDR45B ZMYM5 KCNIP1 RET DPPA2
TRIM24 LRRFIP1 CAMKK1 NCBP2 ACAP2 TTF2 KHDRBS2 NFATC4 SRRM3 ZHX3 RPA2 LAS1L MAPK12 SRA1 NANOS1 NXF3 XPA PSMA6 NOL7 MAGEA9 CSDC2 R3HDM2 NTHL1 UBE2I RPA1
POP7 CRY1 NRIP3 ZMYM3 RELL2 LZTFL1 FAM110D SRXN1 RHOXF2 IFI27 PPP1R13L PRNP GPBP1L1 PRDM10 BCL3 DSE EIF4B HIRIP3 GPBP1 MLX FOXN3 SSBP4 ZNF597 URI1 ZHX1
NUP107 CD99L2 DHX29 MTA1 TFPT TBX20 ABI2 MYRF SUFU SMYD5 CRIP2 UHMK1
